Organism: Caenorhabditis elegans
Source: WormEnrichr library GO Biological Process 2018
Set type: genes annotated to a Gene Ontology biological process

Genes (29):
mig-32, sad-1, ceh-17, glo-4, pmk-3, tax-4, cebp-1, fsn-1, unc-104, unc-119, rpm-1, unc-73, unc-5, tax-2, daf-11, crml-1, ppm-2, dlk-1, unc-76, hlh-3, swan-1, zag-1, mak-2, unc-51, unc-69,
ttx-3, let-756, plx-1, unc-53

Gene list: regulation of axon extension (GO:0030516)
